urinary bladder
Homo sapiens, TISSUES (Jensen lab), knowledge channel; confidence from 1 to 5

A membranous sac in many vertebrates that serves for the temporary retention of urine and discharges by the urethra.

Identifier: BTO:0001418
Parent terms: is a bladder; part of urinary tract; part of urinary system
Child terms with annotated genes: urinary bladder epithelium (5); urinary bladder smooth muscle (1)
Aspect: BrendaTissueOBO

Genes annotated directly: confidence 4, UniProtKB-RC (231):
CALM2, GLRX3, HSH2D, SLC7A1, CCL2, CLIC3, OSTC, SZT2, KRT23, TMEM183A, SDR42E1, NUP42, ZNF566, SLC35G1, SESTD1, POLR1F, SORBS2, VAMP4, MED7, POLD4, DYNC2LI1, PSMB7, GCA, UBE2V2, MLF1,
FGL1, TIMM8A, GNS, PSMA4, PRDX1, TIMM17A, ELMO1, CALM3, RSL24D1, POPDC2, U2SURP, MAP2K6, EMC2, MOB4, CLEC7A, MRPL48, HOGA1, HUS1, TMEM14A, AKR1B1, HECTD4, DPM1, BLCAP, PTGES3, SPTLC3,
CUZD1, SSX4, MON1B, AASDHPPT, SPG11, NSA2, WSCD2, OLA1, ARF4, GPATCH1, ERCC8, HACD3, COMMD10, NFYB, P2RX1, CTRC, NSL1, ING3, PLAAT4, ACTR6, SSX4B, GJB3, APOO, UQCR10, CLDN1,
CCDC90B, ATP1A4, NME7, CRP, UBE2W, CLEC2B, LXN, KRR1, CRTC2, PARVG, SRD5A1, FABP4, SNRPA1, RNF135, PLEKHG3, GHITM, PDCD10, WAC, PTK6, SYNCRIP, ARHGAP21, GSTP1, EIF4E2, TCIM, TGS1,
BCL2L15, TMEM138, NIPBL, PPM1B, NDUFB5, GPX2, FBP1, AGA, GMFB, GLRX, PSMA3, TMEM87A, MBD5, CETN2, UPK1B, VAMP3, HADHB, RGS2, PPP6C, SDCBP, UPK2, ALKBH6, S100A11, FRYL, UQCRB,
LYPD3, CCNH, FDFT1, RFK, UFC1, CDC73, ATP5F1C, NDUFS4, DDX51, F8WBD0_HUMAN, TNFAIP8, CFH, NUP62, ALDH1L1, HSD17B7, CELA3B, TBC1D31, ANO10, SP100, PSCA, P3H4, CALM1, DGUOK, SLC39A1, ELK1,
ARL1, TMEM14B, DAPK3, IMPA1, NRF1, DEPDC4, HECTD1, EMSY, VEGFC, MARK3, THYN1, LDHB, HSD17B11, UPK3A, DUT, RNF13, DAPP1, GPR87, CHMP5, IDI1, ZMYM5, DRC8, COPZ1, UTP11, FXYD3,
SLC17A4, FCHO2, KRABD5, SERPINA3, HARS2, CDK7, PUS7, PLA2G1B, ACOT4, ZNF410, PIN4, ELF3, TLE2, FAS, FRK, RBM41, DNAJA3, CENPL, PDGFRL, VTA1, ZNF7, GGCT, MPHOSPH6, GSTT1, B3GNT2,
C18orf54, TMCC1, ALG13, PSMC6, CA2, SNU13, RDH11, ELF5, ETV6, GMNN, IL18, EEF1E1, RSRC1, SECTM1, FKBP9, MPV17L, TGDS, SNAPC5, SH3YL1, FTL, TBC1D16, STK32A, PSMA7, H3BMM0_HUMAN, CEP57L1,
CLN6, PNPT1, RALGAPA2, LIPT1, DPY30, MBIP
